Organism: Drosophila melanogaster
Source: FlyBase phenotype annotations (phenotypic class, or the anatomical structure affected)

Genes whose perturbation gives this phenotype (1):
- lz (lozenge): lz<sl>; lz<n>; lz<ex>; 2 more

Phenotype: metathoracic unguis
Claw at the distal end of the metathoracic pretarsus of the metathoracic leg.
Identifier: FBbt:00004726
Synonyms: T3 claw
Parent terms: is a unguis; part of metathoracic pretarsus
